microRNA set: GO0048873 homeostasis of number of cells within a tissue
Species: Mus musculus
Database: miEAA, miRWalk GO mature

microRNAs (23):
mmu-miR-124-3p mmu-miR-15a-5p mmu-miR-16-5p mmu-miR-17-5p mmu-miR-181a-1-3p mmu-miR-181a-5p mmu-miR-190a-5p mmu-miR-195a-5p mmu-miR-210-3p mmu-miR-223-3p mmu-miR-24-3p mmu-miR-297a-5p mmu-miR-30e-5p mmu-miR-324-3p mmu-miR-340-5p mmu-miR-34a-5p mmu-miR-34c-5p mmu-miR-362-5p mmu-miR-449a-5p mmu-miR-497a-5p mmu-miR-503-5p mmu-miR-758-3p mmu-miR-7b-5p
